Organism: Homo sapiens
Source: Enrichr library Orphanet Augmented 2021
Set type: genes associated with a disease
Resource: http://www.orphadata.org/

Genes (101):
- ADAM32 (ADAM metallopeptidase domain 32)
- AGO3 (argonaute RISC catalytic component 3)
- AL023806
- ANKRD36 (ankyrin repeat domain 36)
- ANKRD36B (ankyrin repeat domain 36B)
- ANKRD36BP2 (ankyrin repeat domain 36B pseudogene 2)
- ANKRD36C (ankyrin repeat domain 36C)
- AP002962
- ASB3 (ankyrin repeat and SOCS box containing 3)
- ASTN2 (astrotactin 2)
- ATAD2B (ATPase family AAA domain containing 2B)
- ATM (ATM serine/threonine kinase)
- ATP9B (ATPase phospholipid transporting 9B)
- B4GALNT2 (beta-1,4-N-acetyl-galactosaminyltransferase 2 (SID blood group))
- BLOC1S6 (biogenesis of lysosomal organelles complex 1 subunit 6)
- BRWD1 (bromodomain and WD repeat domain containing 1)
- CCDC122 (coiled-coil domain containing 122)
- CCDC144A (coiled-coil domain containing 144A)
- CCDC144BP (coiled-coil domain containing 144B, pseudogene)
- CCDC30 (coiled-coil domain containing 30)
- CCDC66 (coiled-coil domain containing 66)
- CENPC (centromere protein C)
- CEP350 (centrosomal protein 350)
- CYB5R4 (cytochrome b5 reductase 4)
- CYP46A1 (cytochrome P450 family 46 subfamily A member 1)
- DDHD1 (DDHD domain containing 1)
- DMTF1 (cyclin D binding myb like transcription factor 1)
- EFCAB3 (EF-hand calcium binding domain 3)
- EYS (EGF-like photoreceptor maintenance factor)
- FAM228B (family with sequence similarity 228 member B)
- FAM241A (family with sequence similarity 241 member A)
- FBXO15 (F-box protein 15)
- FCRL5 (Fc receptor like 5)
- FRYL (FRY like transcription coactivator)
- GADL1 (GAD like acidic amino acid decarboxylase 1)
- GALR1 (galanin receptor 1)
- GPATCH2L (G-patch domain containing 2 like)
- HELB (DNA helicase B)
- HELZ (helicase with zinc finger)
- HERC1 (HECT and RLD domain containing E3 ubiquitin protein ligase family member 1)
- HNRNPA1P54 (heterogeneous nuclear ribonucleoprotein A1 pseudogene 54)
- HTN1 (histatin 1)
- INO80D (INO80 complex subunit D)
- INTS6 (integrator complex subunit 6)
- INTU (inturned planar cell polarity protein)
- KCNV1 (potassium voltage-gated channel modifier subfamily V member 1)
- KIAA1328 (KIAA1328)
- KPNA5 (karyopherin subunit alpha 5)
- LHFPL5 (LHFPL tetraspan subfamily member 5)
- MBD5 (methyl-CpG binding domain protein 5)
- MCF2L2 (MCF.2 cell line derived transforming sequence-like 2)
- MDM4 (MDM4 regulator of p53)
- MIPOL1 (mirror-image polydactyly 1)
- MYCBP2 (MYC binding protein 2)
- N4BP2L2 (NEDD4 binding protein 2 like 2)
- NKTR (natural killer cell triggering receptor)
- NOPCHAP1 (NOP protein chaperone 1)
- NPAP1 (nuclear pore associated protein 1)
- ODF2L (outer dense fiber of sperm tails 2 like)
- OLA1P3 (OLA1 pseudogene 3)
- PARP15 (poly(ADP-ribose) polymerase family member 15)
- PHC3 (polyhomeotic homolog 3)
- PHIP (PHIP subunit of CUL4-Ring ligase complex)
- POU5F2 (POU domain class 5, transcription factor 2)
- PUS7L (pseudouridine synthase 7 like)
- RAPGEF6 (Rap guanine nucleotide exchange factor 6)
- RC3H1 (ring finger and CCCH-type domains 1)
- REL (REL proto-oncogene, NF-kB subunit)
- RICTOR (RPTOR independent companion of MTOR complex 2)
- RPAP2 (RNA polymerase II associated protein 2)
- SCAI (suppressor of cancer cell invasion)
- SHPRH (SNF2 histone linker PHD RING helicase)
- SLFN12L (schlafen family member 12 like)
- SMG1 (SMG1 nonsense mediated mRNA decay associated PI3K related kinase)
- SMG1P1 (SMG1 pseudogene 1)
- SMG1P3 (SMG1 pseudogene 3)
- TBC1D32 (TBC1 domain family member 32)
- TIGD1 (tigger transposable element derived 1)
- TMC2 (transmembrane channel like 2)
- TMEM212 (transmembrane protein 212)
- TNRC6B (trinucleotide repeat containing adaptor 6B)
- TRAPPC3L (trafficking protein particle complex subunit 3L)
- USP34 (ubiquitin specific peptidase 34)
- VPS13B (vacuolar protein sorting 13 homolog B)
- VPS13C (vacuolar protein sorting 13 homolog C)
- WDPCP (WD repeat containing planar cell polarity effector)
- ZBTB25 (zinc finger and BTB domain containing 25)
- ZBTB37 (zinc finger and BTB domain containing 37)
- ZC3H11D (zinc finger CCCH-type containing 11D)
- ZNF26 (zinc finger protein 26)
- ZNF292 (zinc finger protein 292)
- ZNF333 (zinc finger protein 333)
- ZNF37A (zinc finger protein 37A)
- ZNF37BP (zinc finger protein 37B, pseudogene)
- ZNF451 (zinc finger protein 451)
- ZNF471 (zinc finger protein 471)
- ZNF493 (zinc finger protein 493)
- ZNF519 (zinc finger protein 519)
- ZNF611 (zinc finger protein 611)
- ZNF891 (zinc finger protein 891)
- ZSCAN30 (zinc finger and SCAN domain containing 30)

Gene list: Autosomal recessive spastic paraplegia type 28 ORPHA:101008
